# ZNF776 (zinc finger protein 776)

Organism: Homo sapiens
Source: GTRD 20.06
Method: at least one ChIP-seq meta-cluster of the factor in the promoter, -1000 to +100 bp from the transcription start site

Bound genes (9):
BHLHE41 CASC3 FBXL9P LOC124901355 RAB3IP RAB3IP-DT TMEM208 UBXN1 ZNF292
